protein phosphatase 2A binding
Homo sapiens, Harmonizome dataset GO Molecular Function Annotations 2023

Interacting selectively and non-covalently with the enzyme protein phosphatase 2A. (Gene Ontology, GO_0051721)

Link: http://amigo.geneontology.org/amigo/term/GO:0051721
Set type: molecular function
Association: gene-molecular function associations from curated gene annotations
Measurement: association by literature curation

Genes (24):
STRN3, SMG7, DAB2IP, CTTNBP2NL, TP53, ENSA, IGBP1C, GRIN3A, IGBP1, PPME1, GNA12, ADCY8, ANKLE2, SPHK1, STRN4, FOXO1, MFHAS1, STRN, BOD1, SMG5, ARPP19, PTPA, MASTL, MAPT
